# normal duration of meiotic prophase I

Organism: Schizosaccharomyces pombe
Source: PomBase single-locus phenotype annotations

A cellular process phenotype in which the duration of prophase of the first meiotic nuclear division is normal (i.e. indistinguishable from wild type).

Genes whose perturbation gives this phenotype (2):
- cds1 (replication checkpoint kinase cds1): cds1delta (deletion, microscopy) PMID:29123917
- rec8 (meiotic cohesin complex kleisin subunit Rec8): rec8(1-134) (partial_amino_acid_deletion, Not assayed or wild type, cell growth assay) PMID:10207075

Identifier: FYPO:0006371
Parent terms: is a normal cell cycle phase
